microRNA set: regulation of actin cytoskeleton reorganization (GO:2000249)
Species: Rattus norvegicus
Database: miEAA, GO Annotations indirect mature

microRNAs (1):
- rno-miR-34a-3p
